Relations of Homo sapiens LTO1 in MSigDB transcription factor motif sets, through Pathway Commons

LTO1 has its expression controlled by GABPA; GABPB2; SP1.